Organism: Homo sapiens
Source: miEAA, miRPathDB WikiPathways mature

microRNAs (62):
hsa-miR-3064-3p, hsa-miR-668-3p, hsa-miR-181b-5p, hsa-miR-490-5p, hsa-miR-29c-3p, hsa-miR-141-3p, hsa-miR-4774-3p, hsa-miR-143-3p, hsa-miR-17-5p, hsa-miR-18a-5p, hsa-miR-449a, hsa-miR-9-3p, hsa-miR-6786-3p, hsa-miR-1183, hsa-miR-34c-5p, hsa-miR-200b-3p, hsa-miR-6859-3p, hsa-miR-199a-5p, hsa-miR-365a-3p, hsa-miR-138-5p, hsa-miR-22-3p, hsa-miR-34a-5p, hsa-miR-196b-5p, hsa-miR-146a-5p, hsa-miR-126-3p,
hsa-miR-101-3p, hsa-miR-3157-3p, hsa-miR-708-5p, hsa-miR-15a-5p, hsa-miR-139-5p, hsa-miR-429, hsa-miR-494-3p, hsa-miR-205-5p, hsa-miR-223-3p, hsa-miR-33b-5p, hsa-miR-378a-3p, hsa-miR-548e-5p, hsa-miR-34b-3p, hsa-miR-4675, hsa-miR-19a-3p, hsa-miR-451a, hsa-miR-155-5p, hsa-miR-497-5p, hsa-miR-200c-3p, hsa-miR-1284, hsa-miR-145-5p, hsa-miR-34b-5p, hsa-miR-199a-3p, hsa-miR-9-5p, hsa-miR-29b-3p,
hsa-miR-448, hsa-miR-203a-3p, hsa-miR-4689, hsa-miR-133b, hsa-miR-184, hsa-miR-422a, hsa-miR-106a-5p, hsa-miR-181a-5p, hsa-miR-4741, hsa-miR-125a-5p, hsa-miR-206, hsa-miR-204-5p

microRNA set: Estrogen signaling pathway
